Organism: Homo sapiens
Source: ChEA3 tissue library, circulatory
Content: genes co-expressed with the factor in samples of this tissue

Co-expressed genes (300):
RP11-585F1.8, CIB3, RP11-186O14.7, NEK4P2, RP11-1134I14.6, CTC-459F4.7, AC255093.1, RFKP1, SLC29A4P1, ATP6V1G1P2, C20orf173, VN1R38P, AC007204.3, PVRIG2P, TRIM51FP, AC073465.2, RP11-137P24.5, TRAV22, TEX13A, OR2AT2P, CNN2P2, AC034198.7, PCDH8, AHSG, AP000351.13,
RP11-351I24.3, TSPY5P, MAGEB2, GGT4P, ABCG4, RP11-54F2.1, RP11-611O2.2, FAM170A, IGLV1-51, LCN6, DUX4L9, AC104451.2, LLNLR-276E7.1, KB-1042C11.1, RP11-100G15.7, HDGFL1, HCG9P5, UPF3AP3, KRT25, ERICH6B, KRTAP5-1, POM121L2, RP11-290H9.2, HBQ1, INPP5J,
FOXA1, PCSK4, ALOX12, GDF1, AC018755.16, AC132008.1, RP11-460N20.3, C1QL2, RP11-93O14.1, TSPEAR, GGT8P, LMTK3, RP13-128O4.3, STPG3, RP11-241I20.5, IGLV1-50, SSR4P1, RP1-4G17.5, AC104073.1, RP11-263I1.1, KIF28P, TEX44, CTD-2135J3.4, C19orf81, RP11-242D8.3,
GOLGA8O, PFN1P8, KRTAP5-2, CDK2AP2P1, AC103564.6, RP11-298A10.1, AC145212.2, RASA4DP, DNAAF19, NACAD, TEKT4, CHAD, TEKT4P2, SPEM1, CDRT15P1, SUMO2P17, HSD17B1P1, ACSF2, AC004066.2, PLPPR3, RP11-540D14.8, RP11-599B13.6, AC090958.5, RP11-112J1.3, FBXL9P,
DTX2P1, NLGN2, USP35, RP11-34P13.15, TRBJ2-6, OTOL1, AC145212.1, IGSF23, AZU1P1, CSAG3, YBX1P5, PFN1P6, RPL23AP60, C17orf100, SCNN1D, CCDC183, SPATA31A6, TRIM74, TREML1, DUX4L50, TMCC2, HSD11B1L, INCA1, RP11-235E17.2, AC003682.17,
C11orf42, PEX11G, DDX43P3, RP5-972B16.2, NHLRC1, SERPINE4P, AC004076.9, NAT8B, ADAMTS13, CFAP119, CH17-333M13.1, RP11-302M6.4, HCFC1R1, TH, GOLGA6L10, MMP25, AC093162.5, RP11-5A19.5, RPL36P4, PHC1P1, TBC1D3, ARSA, TMEM240, EEF1DP4, TSNAXIP1,
PCDHGC4, F8A2, HBG1, UPK3BP1, GGT1, GPAA1P1, KIF12, NDUFA3P4, TMEM175, FCHO1, NUP210P3, IQSEC3P1, BNIP3P41, YBX1P1, FBXL8, PRRT3, VN2R19P, DNASE1L2, LRRC75B, RP11-229P13.27, RHBDF2, RP11-887P2.3, CMTM1, FAM53A, AC004951.5,
CD79A, TG, ZGLP1, AC112497.1, SPACDR, AC213203.1, RP11-679I18.4, CYP2D8P, CGB3, DAZAP2P1, GSTT2, SERPINA5, SPATA31D1, RP11-565P22.6, BNIP3P15, GOLGA8T, NYAP1, PIGZ, RCC2P5, PANX2, STX16-NPEPL1, RPL23AP10, ACBD4, KRT8P14, RP11-182J1.14,
MS4A18, RP4-800G7.2, PCED1B, RP11-262H14.5, ARHGAP40, TBC1D3D, DUX4L34, IMPDH1P10, APBA3, ENGASE, SLC33A2, PITPNM3, BTNL10P, GP1BA, MGAT5B, AC003002.4, CARD9, RP11-342M3.2, MAFIP, AC006033.22, CTC-224D3.1, MRTFA, RTN2, RP11-178C3.8, VMAC,
RP11-514P8.6, SLC25A42, DENND6B, CDH20, C11orf91, NPSR1, CACNB1, GPT, IL32, GNRHR2P1, LIMS2, THAP8, LRRC66, REEP6, BCORL1, ALG1L6P, TEKTIP1, HMGN2P28, OR8B5P, CH17-13I23.3, TCF15, FAM3D, RP11-632K20.6, ERBB2, AC129492.1,
SAXO4, KRT8P42, RPS26P8, AP000351.3, TRIM46, TRPV4, GAMT, CHRNA10, SLC4A11, IDUA, IGHV3OR16-15, COL4A6, PCDHB4, UNKL, MYPOP, ANKRD23, P3H4, RP4-816N1.8, EVI5L, GJD3, C16orf86, SMG6, CLEC4GP1, MAMSTR, LINC03041,
LLNLF-173C4.2, CPLANE2, SHISA4, AC004754.3, KRT71, HEXD, PSORS1C2, RPE65, SPATA25, PHOSPHO1, KRTAP16-1, CTC-281F24.5, TMX2-CTNND1, ADAMTS10, MICALL2, PDLIM7, GGT3P, ANKRD34A, RP11-989E6.13, FBF1, TCP11X2, DUSP8P5, PDHA2, KRT19, KLHDC9

Transcription factor: GATA1 (GATA binding protein 1)
